# PMC6042708-pone.0199349.s005.xlsx-CDK1-Gene Name CDK1

Organism: Homo sapiens
Source: Enrichr library Rummagene kinases
Set type: gene sets mined from supplementary tables of open-access papers
Resource: https://rummagene.com/

Genes (223):
TFDP3, INCENP, PTPN1, TCOF1, TSC2, ZC3H11B, SIRT1, CASP2, CD2AP, ZC3H11A, TK1, USP19, HJURP, EPN1, TPX2, ARHGEF2, DTL, SEPTIN7, NUF2, H1-4, E2F3, HMGA1, RBMX2, EIF4G1, CCP110,
MDC1, NME2P1, CDC20, NAGK, MAP4, TOPBP1, RBL2, MCM10, STMN1, DENR, VCPIP1, UIMC1, PCM1, RANBP2, ERCC6L, JUN, TFDP1, PPP3CB, POLR2A, PER2, PKN1, AHCTF1, CCNE2, NUCLEOLIN, BCLAF1,
MAPT, RFC1, SYMPK, SUPT5H, BRIP1, NCOR1, PHF8, LIG3, KIF22, LIN9, MCM2, RUNX1, PSMD2, EIF4G2, RB1, TAF9, GBF1, CPAP, USP10, KPNA2, WEE1, EXO1, KAT7, BARD1, E2F4,
PTTG1, NUP210, BUB1B, PARN, CHAF1B, CLSPN, CEP135, ZC3HC1, CDC6, NME1, E2F7, SRRM2, TSC1, PKMYT1, RBL1, UBTF, RCC1, NOLC1, ANAPC5, AURKB, CCNL1, RALBP1, RAP1GAP, NUP133, ORC6,
USF2, TP53BP1, RAD51AP1, POLA1, PTTG2, CETN2, PCNT, BRD4, USP1, CEP250, NUMA1, SCML2, ORC2, NUCKS1, E2F8, PAICS, GTF2I, DLGAP5, FLNA, CLASP2, CDK7, LATS1, CDK5RAP2, CANX, NUP153,
CSNK1E, CLASP1, DNM1L, AJUBA, GTSE1, OFD1, PDS5B, POLDIP3, NME2, ORC1, SMC4, EPB41, TUBB4B, CENPF, TRIM28, MYBL2, TERF1, ERCC6, NCAPH, TMPO, NSFL1C, CHAMP1, BUB1, EZH2, UBE2C,
TACC3, MAP2K6, CDCA2, PTTG3P, DOT1L, U2AF2, SQSTM1, POLA2, PDCD4, APC, STUB1, FBXO5, MELK, PTPN2, DSN1, MCPH1, RPS3, NDE1, CDCA3, SKA3, SMAD2, FANCI, LMNB1, MBNL1, ECT2,
OIP5, PML, NFYA, CUX1, MKI67, HTATSF1, ALMS1, UHRF1, TOP1, NBN, SKP1, CDCA5, ADAR, ADD1, KIF11, PRC1, PSMA5, NFATC2, HDAC4, CDCA8, TOP2A, CENPA, HERC1, RIC8A, LMNB2,
LIG1, SLBP, CEP152, CDKN1B, TP53BP2, NEDD1, BAD, STIM1, EEF1D, NHERF1, ZMYM3, DFFA, TPTEP2-CSNK1E, CBFA2T2, POLR1G, NME1-NME2, COIL, WRN, CNTLN, EEF2, CDC23, E2F2, PYCR2

Study: PMC6042708
